microRNA set: regulation of T cell proliferation
Species: Mus musculus
Database: miEAA, miRPathDB GO Biological process mature

microRNAs (6):
mmu-miR-1960 mmu-miR-152-3p mmu-miR-378a-3p mmu-miR-148b-3p mmu-miR-509-5p mmu-miR-148a-3p
